Gene set: androgenetic
Species: Homo sapiens
Database: Harmonizome dataset GeneRIF Biological Term Annotations
Set type: biological term
Association: gene-biological term associations from literature-supported statements describing functions of genes
Measurement: association by literature curation

Genes (10):
- AR (androgen receptor)
- CD34 (CD34 molecule)
- CDKN1C (cyclin dependent kinase inhibitor 1C)
- CTNNB1 (catenin beta 1)
- EDA2R (ectodysplasin A2 receptor)
- KHDC3L (KH domain containing 3 like, subcortical maternal complex member)
- NLRP7 (NLR family pyrin domain containing 7)
- PTGDS (prostaglandin D2 synthase)
- TP63 (tumor protein p63)
- WNT10A (Wnt family member 10A)
